Organism: Mus musculus
Source: Gene Ontology annotations
Aspect: cellular component
Evidence codes: IBA biological aspect of ancestor; IEA electronic annotation; IMP mutant phenotype; ISO sequence orthology; ISS sequence or structural similarity; NAS non-traceable author statement

Genes annotated directly (11):
- Gabra4: part of, IBA; IEA; ISS; ISO
- Gabrg2: part of, IMP PMID:18281286; IBA; IEA; ISS; 1 more
- Gabrb2: part of, NAS PMID:34417930; ISS; IBA; ISO; 1 more
- Gabra1: part of, ISS; IBA; IEA; ISO
- Gabra5: part of, IBA; IEA; ISO
- Gabrb1: part of, ISS; IBA; ISO; IEA
- Gabra2: part of, IBA; IEA; ISO
- Gabra3: part of, IBA; IEA; ISO
- Gabrb3: part of, NAS PMID:34417930; IMP PMID:9108119; ISS; IBA; 2 more
- Gabrd: part of, NAS PMID:34417930; IBA; IEA; ISS; 1 more
- Gabra6: part of, NAS PMID:34417930; IBA; ISS

Genes annotated directly: part of, IBA (7):
Gabrp, Gabrq, Gabre, Gabrr2, Gabrg1, Gabrg3, Gabrr1

GO term: GABA-A receptor complex
A protein complex which is capable of GABA-A receptor activity. In human, it is usually composed of either two alpha, two beta and one gamma chain of the GABA-A receptor subunits or 5 chains of the GABA-A receptor subunits rho1-3 (formally known as GABA-C receptor).
Identifier: GO:1902711
Parent terms: is a GABA receptor complex
